BIOCARTA_ETS_PATHWAY
Homo sapiens, MSigDB C2, Enrichment Map gene sets

Genes (14):
- CSF1 (colony stimulating factor 1)
- CSF1R (colony stimulating factor 1 receptor)
- E2F4 (E2F transcription factor 4)
- ETS2 (ETS proto-oncogene 2, transcription factor)
- ETV3 (ETS variant transcription factor 3)
- FOS (Fos proto-oncogene, AP-1 transcription factor subunit)
- HDAC2 (histone deacetylase 2)
- HDAC5 (histone deacetylase 5)
- HRAS (HRas proto-oncogene, GTPase)
- JUN (Jun proto-oncogene, AP-1 transcription factor subunit)
- NCOR2 (nuclear receptor corepressor 2)
- RBL1 (RB transcriptional corepressor like 1)
- SIN3A (SIN3 transcription regulator family member A)
- SIN3B (SIN3 transcription regulator family member B)
